lateral SC part of the periaqueductal gray
Mus musculus, Enrichr library Allen Brain Atlas

Set type: genes expressed above or below the brain average in a brain structure
Resource: http://www.brain-map.org/

Up-regulated or higher (301):
Limk1, Prss35, Med1, Lgi3, Tmem154, Sema3f, Col11a1, Nbas, Prss21, Srl, Rtkn2, Atpsckmt, Dgcr2, Adgrd1, Pcdhb3, Cd83, Mogs, Sntb2, Pth, KIAA0930, Slc6a11, Slc1a6, Haghl, Hmga1, Rbm6,
Neurl2, Fam72a, Col16a1, Opalin, Lmln, Cbfb, Vamp1, Lrrc43, B3galt5, Pcdhb16, Hs6st2, Spin4, Oprl1, Gpr101, C1ORF158, Or10q1, Nudt6, Nova1, Ctps1, Slc17a6, Plb1, Tspan2, Galntl5, Cysltr2, Ube2j1,
Cys1, Wee1, Mylk4, Hoxb13, Adra1d, Tab1, Snx13, Rasgrf1, ZNF267, Bend6, Bnc2, Mtrr, Gpt2, Cer1, Wscd1, Dlec1, Nsmaf, Wrn, Hjurp, Igbp1, Nr2f2, Pawr, Cdkl1, Anxa10, Rdx,
Lypd6b, Fyttd1, Ltbp3, Pou4f1, Otos, Traf4, Pnkd, Senp8, Mpl, Ube2q2, Srpk3, Neurog1, Tubal3, Fam89a, Rab34, Polr2m, Cdca5, Vma12, Qrfpr, Dsg4, Slc12a2, Adam33, Flt3l, Asl, FAM127C,
Cldn7, Rnase1, Prop1, Ttpa, Dnajc27, Sys1, Neurod4, Cpne1, Pcdhga2, Poldip3, Zscan5b, Disp1, Vhl, Lrrtm2, Aldoc, Cfi, Mageb5, Aldh1l1, Ephb1, Has2, Ppara, SLCO1B3, Map3k13, Rps15a, Jak1,
Nid2, Slc39a14, Pcdhb11, Fcrl1, Slc8a3, Fn3k, Ppp3r2, Fam81b, Renbp, Kcnip1, Dzip3, Vamp5, Pdcl2, Otx2, Pip5kl1, Ccdc27, Rnd2, Ergic2, Fbxo3, Cxcl5, Hsf4, ZNF358, Arrdc5, Ttc3, Alg8,
Serpine2, Dand5, Map3k4, Pnpla6, Dmbx1, Minpp1, Angptl3, Gpr20, Cachd1, Efhc1, Prdx4, Sptlc3, Scgb3a2, Mobp, Npas1, Il33, Eml2, Exd1, Unc5b, Rtel1, Slco4c1, Iapp, Cygb, Atr, Tubgcp3,
Sncg, Glb1, Llgl1, Hscb, Lrr1, Stx16, Dync2li1, Trpm1, Lman1l, Sars2, Syt2, C3ORF67, Prss41, Il36g, Gtpbp8, Tlcd2, Taar5, Naglu, Endod1, Slc44a4, Cnst, Gkn2, Wdr73, Tcerg1, Ddx28,
Chst3, Hgsnat, Rwdd2a, Tmem177, ZNF175, Col15a1, ZNF726, Ttn, Cdc7, Plekhb2, Fbxl4, Rab43, Fzd1, Doc2a, Pla2g4c, Svbp, Chrna4, Plscr5, Grpel2, Cstb, Asb9, Klhl1, Zbtb11, Ubfd1, Ca14,
Pms1, Ebf3, Trim66, Crlf2, Pcca, Ttyh2, Nkrf, Glra3, Vwa5b2, Mastl, Paqr5, Clgn, Hycc2, Ephx3, Cxcl2, Rgs17, Th, Sox6, Mmp27, Stx18, Msc, Specc1, Rai14, Olfm4, Plekhh1,
Arrb2, Kif18b, Dnai1, C12ORF73, Map7d3, Cubn, Uts2r, Arid1b, Adra2b, Bex3, UGT2B28, Pank2, Icmt, Clrn3, Lyrm4, Cstf2, Rnd1, Mmp13, Sass6, Rcan2, Ddx4, Ascc3, Spink1, Spag5, Kremen2,
Metrn, Clec4n, Plcxd3, Phb1, Gpr87, Gpr183, Map4k2, Tcf7l2, Cln6, Pigl, Rps8, Epha8, Ap2m1, Slc26a5, Corin, Crybb2, Crebl2, Sftpc, Nol7, Apoc4, Sntn, Pdk3, Batf, Pcdh18, Marchf11,
Cdk15

Down-regulated or lower (300):
Abhd2, Abhd5, Acsl4, Actbl2, Acvr1c, Adamts8, Adi1, Adm, Ajap1, Aldh16a1, Alkbh1, Alpk1, Amacr, Amn1, Ampd1, Anxa7, Apof, Arid5a, Asb11, Atp10a, Atp6v0a4, Bag4, Bcl2l10, Bcl7c, Bhmt,
Brd3, Brf2, Bspry, Bub1, C12ORF65, C14ORF180, C19ORF25, C1ORF35, C4ORF51, C7ORF31, C8ORF74, Cabp2, Cacng4, Calml4, Camk1g, Capn13, Carm1, Casq1, Cav2, Cav3, Ccdc122, Ccdc38, Cd28, Cd5l, Cdc42ep5,
Cdc6, Cdk20, Cep57l1, Cflar, Chlsn, Chml, Chrng, Ciao3, Cinp, Clca1, Cntd1, Cntf, Col22a1, Commd2, Cripto, Crispld1, Csf3, CST9L, Ctbs, Ctsz, Cuzd1, Cxcl10, Cxcr1, DAZ2, Ddo,
Dera, Dhfr, Dhrs7c, Dnase2a, Dpep1, Dph3, Dpyd, Dtna, Efna5, Egfl6, Eif2ak1, Elmo3, Ermap, Esr2, Fabp6, Fam110d, Fars2, Fbn1, Fbxo8, Fgfbp3, Fhad1, Fmn1, Fndc3b, Foxi2, Fxyd1,
Gabra2, Gabra6, Galnt4, Galnt7, Gdf9, Gemin4, Gfpt2, Gins3, Gja8, Hars2, Hbp1, Hdac9, Heatr6, Hoxc12, Hoxd12, Hsd11b2, Hsd17b6, Hsf2, Htr3a, Htr5a, Hyal4, Igfbp1, Il18, Insrr, Izumo1,
Kcns2, Kctd21, Klhdc8b, Klhl8, Kmo, Krt24, Krt32, Larp1, Lclat1, Lipg, Llph, Lrp10, Lrrc58, Lvrn, Lysmd3, Lyzl1, Mageb1, Magt1, Matn2, Mcat, Mertk, Mettl22, Mms22l, Mob1b, Morc4,
Morn3, Ms4a5, Mstn, Mtrf1l, Myh3, Mylpf, Myo5b, Nab1, Nek5, Nfu1, Nkain2, Nlrp2, Npy2r, Nr2c2ap, Nras, Nsmce1, Nt5e, Nuak1, Nuf2, Nup43, Nupr1, Nxph2, Oas2, Or10j5, Or13g1,
Or1d2, OR8H1, Or9a2, Osbpl1a, Otor, P2rx3, P2ry10, Padi1, Pbxip1, Pcdh8, Pcdha2, Pcdhga3, PCDHGB3, Ggt1, Pgr, Phf21b, Plac1, Plbd1, Pnrc2, Rbp4, Polr3e, Polr3f, Ppfia2, Prkab1, Proc,
Psmd8, Pwp1, Rbbp8, Rbm44, Rbm4b, Rbp3, Retn, Retreg1, Rftn2, Ripply2, Rnf20, Rnf7, Rpa3, Rpia, Rpl7l1, Rspo2, Sap18, Sardh, Scml4, Sdc4, Sec16b, Sema3a, Serp1, SERPINA1, Sim1,
Rfc1, Slc23a3, Slc25a35, Slc35d2, Slc41a3, Slc45a2, Slc5a7, Slc68a1, Slc6a19, Lat2, Smarca4, Socs2, Spata20, Spsb2, Stk3, Stk4, Sult1c2, Sycp2, Syngr4, Taf12, Taf6l, TAS2R41, Tbl1x, Tdrd3, Tgfb1i1,
Tmem114, Tmem167, Tmem185b, Tmem9b, Tmtc1, Tnfrsf11b, Tns4, Tor1a, Trat1, Trib1, Trib3, Trmt61a, Trp53inp1, Trp73, Trpc6, Trpv2, Tspan31, Tspan33, Twf2, Txndc2, Ube2t, Ubxn6, Ucma, Ucp2, Ufsp1,
UGT2B10, Umod, Unc5c, Usp46, Vcl, Vrk2, Wdr25, Wfdc9, Xpa, Yap1, Yod1, Zbtb22, Zbtb44, Zcchc3, Zcchc9, Zfp354a, Zfp41, Zfp474, Zfp672, Zfp69, Zfp800, Zg16, ZNF208, ZNF362, Zranb3
